Organism: Homo sapiens
Source: Harmonizome dataset GO Molecular Function Annotations 2025
Set type: molecular function
Association: gene-molecular function associations from curated gene annotations
Measurement: association by literature curation

Genes (9):
SLC38A1, SLC38A7, SLC38A9, SLC38A6, SLC38A5, SLC38A3, SLC38A2, SLC1A5, SLC1A4

Gene list: L-glutamine transmembrane transporter activity
Catalysis of the transfer of L-glutamine from one side of a membrane to the other. L-glutamine is 2-amino-4-carbamoylbutanoic acid. (Gene Ontology, GO_0015186)
Link: http://amigo.geneontology.org/amigo/term/GO:0015186
